dipeptidase activity
Pseudomonas aeruginosa PAO1, Gene Ontology annotations

Catalysis of the hydrolysis of a dipeptide.

Identifier: GO:0016805
Parent terms: is a exopeptidase activity
Child terms with annotated genes: metallodipeptidase activity (2)
Aspect: molecular function
Evidence codes: IBA biological aspect of ancestor; IDA direct assay; IEA electronic annotation

Genes annotated directly (4):
- PA2393 (dipeptidase): enables, IBA
- PA4498 (metallopeptidase): enables, IDA PMID:18667554
- PA4677 (hypothetical protein): enables, IEA
- PA5396 (hypothetical protein): enables, IBA
